neuronal action potential
Rattus norvegicus, Gene Ontology annotations

An action potential that occurs in a neuron.

Identifier: GO:0019228
Parent terms: is a action potential; part of transmission of nerve impulse
Aspect: biological process
Evidence codes: IBA biological aspect of ancestor; IDA direct assay; IEA electronic annotation; IMP mutant phenotype; ISO sequence orthology; ISS sequence or structural similarity; TAS traceable author statement

Genes annotated directly (26):
- Scn4b (sodium voltage-gated channel beta subunit 4): involved in, ISS; ISO
- P2rx4 (purinergic receptor P2X 4): involved in, IDA PMID:12819199; IDA PMID:16934235
- Scn1a (sodium voltage-gated channel alpha subunit 1): acts upstream of or within, ISO | involved in, IDA PMID:15917456; IMP PMID:17273863; TAS PMID:3754035; IBA
- Chrna1 (cholinergic receptor nicotinic alpha 1 subunit): involved in, IEA; ISO
- Kcnk4 (potassium two pore domain channel subfamily K member 4): involved in, IMP PMID:31630908
- P2rx1 (purinergic receptor P2X 1): involved in, IDA PMID:16934235
- Myh14 (myosin heavy chain 14): involved in, IEA; ISO
- Scn8a (sodium voltage-gated channel alpha subunit 8): involved in, IDA PMID:15917456; IMP PMID:17273863
- Asic5 (acid sensing ion channel subunit family member 5): involved in, ISS; IEA; ISO
- Kcnmb3 (potassium calcium-activated channel subfamily M regulatory beta subunit 3): involved in, IBA; IEA; ISO
- Chrna7 (cholinergic receptor nicotinic alpha 7 subunit): involved in, IMP PMID:15044058
- P2rx2 (purinergic receptor P2X 2): involved in, IMP PMID:15317863; IDA PMID:16190872; IDA PMID:16934235
- Cacna1i (calcium voltage-gated channel subunit alpha1 I): acts upstream of or within, ISO | involved in, IBA
- Kcna1 (potassium voltage-gated channel subfamily A member 1): involved in, IMP PMID:12177193; IMP PMID:17869444; ISS; ISO
- Kcnmb2 (potassium calcium-activated channel subfamily M regulatory beta subunit 2): involved in, IBA; ISO
- Kcnk2 (potassium two pore domain channel subfamily K member 2): involved in, IMP PMID:31630908; ISO
- Scn9a (sodium voltage-gated channel alpha subunit 9): involved in, IBA; ISO
- Scn3a (sodium voltage-gated channel alpha subunit 3): involved in, IBA
- Gper1 (G protein-coupled estrogen receptor 1): involved in, ISS
- Kcna2 (potassium voltage-gated channel subfamily A member 2): involved in, IMP PMID:12177193
- Kcnmb1 (potassium calcium-activated channel subfamily M regulatory beta subunit 1): involved in, IBA
- Kcnmb4 (potassium calcium-activated channel subfamily M regulatory beta subunit 4): involved in, ISS; IBA; IEA; ISO
- P2rx3 (purinergic receptor P2X 3): involved in, IDA PMID:12581826; IDA PMID:16934235
- Gria1 (glutamate ionotropic receptor AMPA type subunit 1): involved in, IMP PMID:12536214
- P2rx7 (purinergic receptor P2X 7): involved in, IDA PMID:17394459
- Scn2a (sodium voltage-gated channel alpha subunit 2): involved in, IDA PMID:15917456; IDA PMID:24297919; TAS PMID:3754035; IBA; 1 more

Genes annotated directly: involved in, ISO (6):
Kcnd2 Npr2 Scn11a Cntnap2 Ank3 Mtor

Genes annotated directly: acts upstream of or within, ISO (14):
- Bbs10 (Bardet-Biedl syndrome 10)
- Dcdc2a (doublecortin domain containing 2a)
- Dpp6 (dipeptidyl peptidase like 6)
- Drd1 (dopamine receptor D1)
- Gpr88 (G-protein coupled receptor 88)
- Gprin3 (GPRIN family member 3)
- Grik2 (glutamate ionotropic receptor kainate type subunit 2)
- Hcn1 (hyperpolarization-activated cyclic nucleotide-gated potassium channel 1)
- Kcnma1 (potassium calcium-activated channel subfamily M alpha 1)
- Kcnq2 (potassium voltage-gated channel subfamily Q member 2)
- Kcnq3 (potassium voltage-gated channel subfamily Q member 3)
- Pmp22 (peripheral myelin protein 22)
- Slco1b2 (solute carrier organic anion transporter family member 1B2)
- Sod1 (superoxide dismutase 1)

Shown not to apply (1):
- Scn7a (sodium voltage-gated channel alpha subunit 7): involved in, IDA PMID:9001394
